Organism: Homo sapiens
Source: Enrichr library Rare Diseases AutoRIF ARCHS4 Predictions
Set type: genes associated with a disease
Resource: https://amp.pharm.mssm.edu/geneshot/

Genes (200):
AADAC, ABLIM1, ACE2, ACSL5, ACTN2, ADAMDEC1, ADCY5, ADH1C, ADPRHL1, AKR7A3, ALDOB, ALPK3, AMN, ANKRD1, ANKRD9, ANPEP, AOC1, APOA4, ARHGAP26, BCL3, BTN3A2, BTNL3, BTNL8, C6, C7,
CASQ2, CCL15-CCL14, CDH17, CDHR2, CDHR5, CDX1, CDX2, CES2, CFHR2, CFHR5, CHP2, CKMT2, CLCA1, CLIC5, CLRN3, CMYA5, CPO, CREB3L3, CSRP3, CUBN, CYP2C18, CYP2C9, CYP2D6, CYP2E1, CYP2J2,
CYP3A5, CYP4F12, CYP4F2, DBH, DES, DGAT1, DHRS11, DOK4, DPEP1, ENPEP, ENTPD8, EPS8L3, ESRRA, FABP3, FBP1, FCGBP, FCGRT, FHOD3, FLVCR2, FOXO4, GATA6, GBA3, GPA33, GPR35, GPT,
GUCA2A, GUCA2B, GUCY2C, HAND2, HDHD3, HEPH, HHATL, HPR, HRC, HSD11B2, HSPB3, HSPB7, ISX, KCNJ3, KHK, KLF15, KRT20, LAMA2, LDB3, LDHD, LGALS4, LRG1, MALL, MAOA, MAOB,
MEP1A, MEP1B, MFN2, MGAM, MGAM2, MLIP, MOGAT2, MUC13, MUC3A, MYBPC3, MYH7, MYH7B, MYL3, MYL4, MYLK3, MYO1A, MYOM1, MYOM2, MYOM3, MYOZ2, MYZAP, NAT2, NEBL, NHERF4, NMRK2,
NPY6RP, NR1H4, NR1I2, OGDH, OTC, PBLD, PCK1, PDE4DIP, PGM5, PHGR1, PKLR, PKP2, PLB1, PLN, POPDC2, PPARA, PPP1R12B, PRAP1, RAB12, RBM47, REEP6, RP1-296G17.3, RYR2, SDCBP2, SEC16B,
SECTM1, SELENOP, SH3RF2, SHF, SI, SLC10A2, SLC13A2, SLC15A1, SLC17A4, SLC23A1, SLC25A48, SLC28A1, SLC39A5, SLC41A1, SLC46A3, SLC4A3, SLC5A1, SLC5A12, SLC6A19, SLC7A9, SLCO2B1, SMYD1, SORBS2, SPHKAP, SRL,
STYXL2, SULT1A1, SYNPO2L, TECRL, TMBIM1, TMEM127, TMEM140, TMEM176A, TMEM253, TMF1, TMIGD1, TNNC1, TNNI3, TNNI3K, TNNT2, TNS1, TSPAN8, TST, UNC45B, VILL, VNN1, XIRP1, XK, XPNPEP2, ZNF302

Set: Double tachycardia induced by catecholamines
